Organism: Homo sapiens
Source: DSigDB
Evidence: PubChem bioassay activity

Targets (1):
- TDP1 (tyrosyl-DNA phosphodiesterase 1): Potency 1.1582 uM; Potency 4.6109 uM

Compound: deoxyadenosine
